Organism: Homo sapiens
Source: Alliance of Genome Resources disease annotations
Evidence codes: IAGP association of genotype and phenotype

Associated genes (1):
- CXCR2 (C-X-C motif chemokine receptor 2): implicated, IAGP

Disease: severe congenital neutropenia 13
A severe congenital neutropenia that is characterized by early-childhood onset of recurrent oral, skin, and respiratory infections associated with peripheral neutropenia that has material basis in homozygous or compound heterozygous mutation in the CXCR2 gene on chromosome 2q35.
Identifier: DOID:0060973
Synonyms: CXCR2-RELATED CONDITION; SCN13; warts, hypogammaglobulinemia, infections, and myelokathexis syndrome 2; WHIMS2; WHIM syndrome 2
Parent terms: is a severe congenital neutropenia; is a autosomal recessive disease
